# Erectile Dysfunction

Organism: Homo sapiens
Source: Enrichr library GeDiPNet 2023
Set type: genes associated with a disease
Resource: http://gedipnet.bicnirrh.res.in/

Genes (66):
- ABCD1 (ATP binding cassette subfamily D member 1)
- ACOXL (acyl-CoA oxidase like)
- AIP (AHR interacting HSP90 co-chaperone)
- ANOS1 (anosmin 1)
- ATXN8 (ataxin 8)
- ATXN8OS (ATXN8 opposite strand lncRNA)
- BCL2 (BCL2 apoptosis regulator)
- BCL2L1 (BCL2 like 1)
- BMP2 (bone morphogenetic protein 2)
- CACNA1G (calcium voltage-gated channel subunit alpha1 G)
- CDH13 (cadherin 13)
- CDH23 (cadherin related 23)
- CHD7 (chromodomain helicase DNA binding protein 7)
- COQ2 (coenzyme Q2, polyprenyltransferase)
- DRAIC (downregulated RNA in cancer, inhibitor of cell invasion and migration)
- DUSP6 (dual specificity phosphatase 6)
- EDN1 (endothelin 1)
- EDNRA (endothelin receptor type A)
- FGF17 (fibroblast growth factor 17)
- FGF8 (fibroblast growth factor 8)
- FGFR1 (fibroblast growth factor receptor 1)
- FMR1 (fragile X messenger ribonucleoprotein 1)
- FSHR (follicle stimulating hormone receptor)
- GNRH1 (gonadotropin releasing hormone 1)
- GNRHR (gonadotropin releasing hormone receptor)
- GPR101 (G protein-coupled receptor 101)
- GRAMD1B (GRAM domain containing 1B)
- GRIN3A (glutamate ionotropic receptor NMDA type subunit 3A)
- GUCY1A1 (guanylate cyclase 1 soluble subunit alpha 1)
- HAMP (hepcidin antimicrobial peptide)
- HEXB (hexosaminidase subunit beta)
- HFE (homeostatic iron regulator)
- HJV (hemojuvelin BMP co-receptor)
- HS6ST1 (heparan sulfate 6-O-sulfotransferase 1)
- IRF4 (interferon regulatory factor 4)
- IRF8 (interferon regulatory factor 8)
- KISS1 (KiSS-1 metastasis suppressor)
- KISS1R (KISS1 receptor)
- LMNB1 (lamin B1)
- MATN2 (matrilin 2)
- MEN1 (menin 1)
- MIR4435-2HG (MIR4435-2 host gene)
- NF2 (NF2, moesin-ezrin-radixin like (MERLIN) tumor suppressor)
- NOS3 (nitric oxide synthase 3)
- NSMF (NMDA receptor synaptonuclear signaling and neuronal migration factor)
- PDGFB (platelet derived growth factor subunit B)
- PRL (prolactin)
- PROK2 (prokineticin 2)
- PROKR2 (prokineticin receptor 2)
- PTGFRN (prostaglandin F2 receptor inhibitor)
- SACS (sacsin molecular chaperone)
- SHBG (sex hormone binding globulin)
- SLC40A1 (solute carrier family 40 member 1)
- SLC5A12 (solute carrier family 5 member 12)
- SMARCB1 (SWI/SNF related BAF chromatin remodeling complex subunit B1)
- SP140 (SP140 nuclear body protein)
- SPRY4 (sprouty RTK signaling antagonist 4)
- SUFU (SUFU negative regulator of hedgehog signaling)
- TAC3 (tachykinin precursor 3)
- TACR3 (tachykinin receptor 3)
- TFR2 (transferrin receptor 2)
- TTC7A (tetratricopeptide repeat domain 7A)
- TTR (transthyretin)
- VEGFA (vascular endothelial growth factor A)
- VIP (vasoactive intestinal peptide)
- WDR11 (WD repeat domain 11)
